Compound: atracurium
Species: Homo sapiens
Database: DrugCentral

Targets (7):
- CHRNA1 (cholinergic receptor nicotinic alpha 1 subunit): antagonist; mechanism of action; pIC50 7.77; ion channel
- CHRNA2 (cholinergic receptor nicotinic alpha 2 subunit): ion channel
- CHRNA3 (cholinergic receptor nicotinic alpha 3 subunit): antagonist; pIC50 9.05; ion channel
- CHRNA4 (cholinergic receptor nicotinic alpha 4 subunit): antagonist; pIC50 8.1; ion channel
- CHRNA7 (cholinergic receptor nicotinic alpha 7 subunit): antagonist; pIC50 8.25; ion channel
- CHRNB1 (cholinergic receptor nicotinic beta 1 subunit): antagonist; mechanism of action; pIC50 7.77; ion channel
- CHRND (cholinergic receptor nicotinic delta subunit): antagonist; mechanism of action; pIC50 7.77; ion channel
